Organism: Homo sapiens
Source: Harmonizome dataset Roadmap Epigenomics Histone Modification Site Profiles
Set type: histone modification site profile
Association: gene-histone modification site profile associations by modification of histone near gene in cell or tissue
Measurement: histone DNA-binding by ChIP-seq

Genes (1981):
A2M, A4GALT, AAAS, ABCB4, ABCB6, ABCD2, ABHD1, ABHD16B, ABLIM2, ABO, ABRAXAS1, ACAD10, ACAD9, ACADM, ACADS, ACAT2, ACCS, ACOT2, ACOT4, ACOT7, ACOT8, ACOXL, ACP5, ACSF2, ACTR6,
ADAM11, ADAM22, ADAM23, ADAM8, ADAMTS1, ADAMTS3, ADAMTS6, ADAMTS7, ADAP2, ADARB2, ADCY6, ADGRG6, ADGRV1, ADORA1, ADRA1B, ADRA2A, ADRB1, ADSS1, AFAP1L1, AFDN, AFDN-DT, AFF2, AFG1L, AGA, AGBL2,
AGO4, AIF1L, AIG1, AIMP1, AIRIM, AK1, AK7, AK8, AKAIN1, ALDH1A2, ALDH1L2, ALDH2, ALDH3A2, ALDH6A1, ALKAL2, ALKBH1, ALKBH4, ALKBH6, ALPL, AMBRA1, AMDHD1, AMER2, AMOTL2, AMPD2, ANGPTL2,
ANGPTL4, ANK1, ANKDD1A, ANKRD18B, ANKRD18DP, ANKRD24, ANKRD35, ANKRD37, ANKRD53, ANKS1A, ANLN, ANPEP, ANTKMT, ANXA2, ANXA4, AOX1, AP1S3, AP3B2, AP4S1, AP5M1, AP5Z1, APAF1, APBA1, APBB2, APH1B,
APLN, APOBEC3C, APOBEC4, APOE, APOO, AQP11, ARC, ARFGEF3, ARHGAP10, ARHGAP20, ARHGAP22, ARHGAP33, ARHGEF16, ARHGEF3, ARHGEF37, ARHGEF40, ARHGEF7, ARK2C, ARL5C, ARMC9, ARMH4, ART5, AS3MT, ASAH2B, ASAP2,
ASAP3, ASB2, ASCL1, ASCL4, ASMT, ATAD3B, ATG9A, ATOH7, ATOH8, ATP11A, ATP11C, ATP1B1, ATP2C1, ATP5MC1, ATP5PD, ATP5PF, ATP6V0A1, ATP6V0A4, ATP6V0B, ATP6V1C2, ATP8B1, ATRNL1, ATXN7L2, AURKB, AUTS2,
B3GNT4, B4GALNT1, B4GALNT2, B4GALT5, B4GALT6, BAALC, BACE1, BAG4, BAIAP2L1, BAIAP3, BANF1, BAP1, BASP1, BASP1-AS1, BATF3, BBS7, BCAR3, BCL2L10, BCL2L15, BEAN1, BEND6, BET1L, BEX4, BHLHA15, BICDL1,
BID, BIK, BIRC5, BLVRB, BMI1, BMP3, BOK-AS1, BORA, BRAP, BRCA1, BRIX1, BRME1, BRMS1L, BSN, BSN-DT, BTBD6, BTN1A1, BUB1B, BUD23, C11ORF48, C11orf91, C14orf132, C17orf75, C18ORF21, C19orf44,
C19orf47, C19orf48P, C1orf115, C1orf122, C1orf162, C1orf21, C1orf53, C1QTNF2, C21orf58, C2CD2, C2CD4B, C2orf76, C3orf62, C3orf70, C4orf36, C5orf34, C5orf52, C6orf132, C6orf141, C7orf25, C7orf57, C8G, C8orf33, CA13, CA7,
CABLES2, CABP1, CACNA1C, CACNA1D, CACNA1H, CACNA2D1, CACNA2D2, CACNB4, CACTIN-AS1, CADM2, CADM4, CALB2, CALR3, CALY, CAMKV, CAMTA2, CAND2, CAPN15, CAPN5, CAPS2, CARD10, CARMIL3, CASKIN1, CATSPERE, CAV2,
CC2D1A, CC2D2A, CCDC112, CCDC121, CCDC122, CCDC127, CCDC138, CCDC142, CCDC144BP, CCDC169, CCDC169-SOHLH2, CCDC171, CCDC180, CCDC184, CCDC22, CCDC24, CCDC34, CCDC38, CCDC40, CCDC43, CCDC62, CCDC83, CCKBR, CCNA1, CCNB1,
CCNE2, CCNF, CD276, CD300LD, CD34, CD40, CD8A, CD99P1, CDC14B, CDC20, CDC25A, CDC42BPA, CDC42BPB, CDC42EP4, CDCA7, CDCP1, CDH23, CDIPT, CDK19, CDK2, CDKL2, CDKN3, CDS1, CEBPA, CECR7,
CELF6, CELSR3, CENPH, CENPM, CENPS, CENPS-CORT, CEP131, CEP170B, CEP76, CERCAM, CERKL, CERS1, CERS2, CFAP144, CFAP161, CFAP206, CFAP20DC, CFAP251, CFAP276, CFAP299, CFAP53, CFAP65, CFAP69, CFAP70, CFLAR-AS1,
CHAD, CHCHD10, CHCHD6, CHD9, CHEK2, CHLSN, CHMP1B, CHMP6, CHN1, CHRDL2, CHRNA4, CHRNA5, CHRNA6, CHRNB4, CHST1, CHST10, CHST3, CHST6, CHSY3, CHTF18, CIBAR1, CIBAR1-DT, CIDECP1, CIMIP2C, CITED1,
CKMT2, CLC, CLCN6, CLDN12, CLDN23, CLEC16A, CLEC4M, CLEC7A, CLIC4, CLIP2, CLMB, CLMN, CLSTN3, CLTCL1, CLUL1, CMPK2, CMTM2, CMTM3, CNOT12, CNOT3, CNRIP1, COA4, COCH, COL12A1, COL13A1,
COL14A1, COL23A1, COL27A1, COL4A3, COL4A4, COL6A1, COL6A2, COL7A1, COL9A3, COLCA1, COMMD4, COPG1, COPG2, COPS5, COPS7B, COX6B1, CPEB1, CPED1, CPXM1, CR1L, CRACDL, CRAMP1, CREG2, CRIM1, CRIP3,
CRYL1, CSF2RA, CSRP2, CSTB, CSTPP1, CTH, CTNNBIP1, CTSK, CTTN, CUEDC1, CXCL2, CXCL3, CXorf58, CYB5A, CYB5B, CYB5D1, CYB5R1, CYB5R2, CYBRD1, CYFIP1, CYP24A1, CYP27A1, CYP2S1, CYP39A1, CYP4F22,
CYP4V2, CYSRT1, CYSTM1, CYTH3, CZIB, DACT3, DAPK2, DBF4B, DBI, DBX1, DCBLD2, DCHS2, DCTPP1, DDIT3, DDIT4L, DDX12P, DDX56, DEF8, DEFB129, DENND2C, DENND5B, DENND6B, DEPDC1, DEPDC1B, DEPP1,
DET1, DGAT2, DGCR6L, DHDH, DHRS11, DHX57, DIAPH2, DIPK1B, DIS3, DIS3L, DISP1, DISP2, DKK2, DKK3, DLEU1, DLST, DLX5, DMWD, DNAAF3, DNAAF9, DNAH11, DNAI2, DNAI3, DNAJC27, DNAJC27-AS1,
DNAJC28, DNAJC30, DNER, DNLZ, DNMT3A, DOC2A, DOCK3, DOCK6, DOCK7, DOCK8, DOK1, DOK4, DPF3, DPH6, DPM1, DPP7, DPY19L3, DPY19L4, DPYSL4, DRAP1, DRC2, DRC5, DRD1, DRG2, DSCC1,
DSEL, DSP, DTX4, DUOX1, DUOXA1, DUS1L, DUSP12, DUSP18, DUSP23, DUSP3, DUSP4, DYNC2I2, DYNC2LI1, DYNLRB2, DYNLT2, DYNLT5, DYRK3, E2F7, EARS2, ECHDC3, EDF1, EEIG1, EFCAB10, EFHC2, EFNA5,
EFNB3, EGFLAM, EIF1AD, EIF1AY, EIF1B, EIF4A3, ELAPOR1, ELAPOR2, ELAVL2, ELFN2, ELMOD1, ELN, ELOVL2, ELOVL3, EMC9, EML6, EN2, ENAH, ENHO, ENOX1, ENPP1, ENPP2, ENPP5, EOGT, EOLA1,
EPB41L2, EPB41L4A, EPB41L5, EPGN, EPHA4, EPHX3, EPM2A, EPN3, EPS8, ERBB2, ERC2, ERCC8, EREG, ERG28, ERICH6, ERMARD, ERRFI1, ESPL1, ESRP1, ESYT3, ETNPPL, ETV4, ETV5, ETV7, EXD3,
EXO5, EXOC5, EXPH5, EZH2, F2, F2R, F3, FA2H, FABP3, FABP5, FAH, FAHD2A, FAHD2B, FAM111B, FAM114A1, FAM120A2P, FAM124A, FAM131B, FAM151B, FAM156A, FAM162A, FAM163A, FAM167A, FAM184B, FAM218A,
FAM234A, FAM234B, FAM3B, FAM50B, FAM81A, FAM86C2P, FAM86HP, FANCB, FANCE, FAT4, FAXDC2, FBF1, FBLN5, FBXL17, FBXL6, FBXO25, FCHO2, FDX2, FERMT1, FGD2, FGF2, FGF5, FGF8, FGFBP2, FGFR4,
FHIP1A, FHIT, FHL1, FHOD3, FIS1, FKBP9, FKTN, FLJ16779, FLJ30679, FLJ44511, FLNC, FLT3, FLT3LG, FMN1, FN1, FN3K, FOSL2, FOXC1, FOXD2, FOXI3, FOXL2, FOXL2NB, FOXRED2, FRAS1, FRMD4B,
FRMD5, FRMD6-AS1, FRMD8, FRMPD1, FSD1L, FTH1, FUBP3, FZD10, FZD2, FZD4, FZD7, GAA, GABPB1, GABPB1-IT1, GABRD, GADD45G, GALNT3, GALNT9, GALR1, GALR2, GAPDHS, GAREM2, GAS1, GAS2L3, GAS6,
GATA3, GATA4, GATAD1, GATB, GBP1P1, GBX1, GDF1, GDF7, GFI1B, GFPT2, GFUS, GGN, GGT7, GHR, GHSR, GINS2, GJA3, GJB6, GJC3, GKAP1, GLB1L2, GLS2, GLYATL1, GMDS, GMPR,
GNA14, GNAL, GNAS, GNAZ, GNMT, GNRHR2, GOLIM4, GOLT1B, GP5, GPALPP1, GPAT3, GPC3, GPR137B, GPR150, GPR153, GPR161, GPR162, GPR27, GPR37, GPRC5A, GPRC5C, GPSM2, GPT2, GRAMD1C, GREB1L,
GREM1, GRHL1, GRIN2A, GRIN2D, GRM8, GRN, GRTP1, GSC2, GSTT1, GTSE1, GTSE1-DT, GUCY2EP, GUSBP5, GXYLT2, H2AC17, H2BC10, H2BC17, H4C9, HACD1, HACD2, HAND1, HAP1, HAS2, HAUS7, HBA1,
HBM, HCFC1R1, HCG25, HCK, HCRTR1, HDAC6, HDHD3, HEATR6, HEBP1, HECTD2, HELQ, HELT, HES6, HEYL, HIGD2A, HIP1, HIRIP3, HK3, HLA-H, HLF, HLX, HMCN1, HMG20B, HMGA2, HMGCL,
HMHB1, HNRNPU, HOMER1, HOMER3, HOPX, HOTAIRM1, HOXA1, HOXA2, HOXB9, HOXD8, HR, HRAS, HRH3, HROB, HS3ST3A1, HSCB, HSD17B10, HSD17B14, HSPA12A, HSPA2, HTR7P1, HTRA2, HYI, IARS2, ICAM1,
ID2, IDNK, IFI27L2, IFI30, IFRD1, IFT122, IFT20, IFT46, IFT81, IFT88, IGDCC4, IGF2BP1, IGF2BP2, IGHMBP2, IGSF9, IKBIP, IL11, IL12A, IL15, IL17D, IL17RE, IL19, IL27RA, IL6, IL7,
ILDR2, INAFM1, ING2, ING4, ING5, INO80E, INPP5B, INPPL1, INSM2, INSR, IQUB, IRAK3, IRGQ, IRX4, ISLR2, ISM1, ISOC2, ITGA2, ITGA3, ITGAX, ITGB3, ITGB4, ITGB5, ITGB8, JAG1,
JCAD, JOSD2, JPH1, JPH3, KASH5, KATNAL2, KBTBD11, KCND1, KCNG3, KCNH1, KCNJ2, KCNJ4, KCNJ5, KCNK13, KCNN3, KCNQ1DN, KCNQ3, KCNQ4, KCNS3, KCNT1, KCTD19, KCTD2, KDELR3, KDF1, KDM3B,
KDSR, KHDC1, KIAA1217, KIF16B, KIF17, KIF1A, KIF23, KIF27, KIF6, KIF7, KIRREL1, KIRREL2, KLF10, KLF14, KLF15, KLF4, KLF8, KLHDC9, KLHL23, KLHL26, KLHL32, KLHL35, KLRG2, KMT5C, KNL1,
KPNA2, KRABD3, KREMEN1, KRT18, KRT19, KRT73, KRTAP12-3, L3MBTL1, L3MBTL3, LACC1, LAMA3, LAMA5, LAMB3, LAMC1, LAMC2, LARS2, LAX1, LAYN, LEFTY1, LGALS1, LGMN, LGR5, LIG1, LIMK1, LIN28A,
LINC00173, LINC00235, LINC00574, LINC00612, LINC01558, LINC01599, LINC02913, LIPG, LIPT1, LIX1L, LLGL2, LOC100128239, LOC100128531, LOC100129518, LOC100131347, LOC100268168, LOC100270746, LOC100272217, LOC100288911, LOC100288974, LOC100499484, LOC100505666, LOC100505782, LOC100506023, LOC100506136,
LOC100506368, LOC100506469, LOC148709, LOC149950, LOC150776, LOC283194, LOC283335, LOC284080, LOC339874, LOC389705, LOC389765, LOC440461, LOC643923, LOC653653, LOC728024, LOC728323, LOC728392, LOC728613, LOC729506, LPCAT4, LRFN5, LRGUK, LRP4, LRR1, LRRC10B,
LRRC20, LRRC23, LRRC25, LRRC28, LRRC3, LRRC45, LRRC49, LRRC8C, LRRCC1, LRRK1, LRRN1, LRWD1, LSM1, LSS, LTBR, LVRN, LYN, MAB21L1, MACROD1, MAD2L1, MAGEH1, MAGI3, MAK, MAOA, MAP3K9,
MAP4K1, MAP6, MAP6D1, MAP7D2, MAPK15, MAPRE3, MARCKS, MARK1, MARVELD1, MAST2, MAT2A, MATK, MATN3, MBD4, MBOAT2, MCEE, MCF2L2, MCHR1, MCIDAS, MCM3AP-AS1, MCM4, MCTP1, MDH2, MDK, MECOM,
MEF2B, MEGF10, MEGF11, MEGF8, MELK, MELTF, MERTK, METTL14, MEX3B, MEX3D, MFAP1, MFF, MFSD2B, MGAT5B, MIB2, MICAL2, MICALL2, MICU1, MID1IP1, MID2, MIF4GD, MINDY4, MIR1-1HG, MIR1204, MIR1248,
MIR1292, MIR148A, MIR152, MIR1915HG, MIR199B, MIR2276, MIR22HG, MIR301A, MIR3148, MIR3153, MIR3178, MIR320A, MIR34C, MIR3656, MIR374A, MIR3936HG, MIR4322, MIR4488, MIR4519, MIR4526, MIR4708, MIR4710, MIR4741, MIR4779, MIR4781,
MIR4787, MIR545, MIR574, MIR589, MIR646HG, MIR760, MISO1, MLC1, MLF1, MLX, MMAB, MMP24, MMRN1, MOCOS, MOCS3, MOGAT1, MORN2, MOS, MOSPD2, MPHOSPH10, MPP3, MPST, MRPL11, MRPL2, MRPL21,
MRPL28, MRPL3, MRPL9, MRPS16, MRPS18C, MRPS27, MSL1, MSL3B, MSRB1, MT1F, MT1IP, MT1L, MTFMT, MTHFD1L, MTHFR, MTIF2, MTSS1, MTUS1, MTX1, MUM1, MVB12A, MYCBP, MYCL, MYCNOS, MYG1,
MYH10, MYL5, MYO10, MYO1D, MYO1E, MYO1G, MYO5B, MYO5C, MYO6, MYOF, MYOM2, MYRF, MZT1, MZT2A, MZT2B, N4BP2, NAALAD2, NACAD, NAT16, NBR2, NCAPG2, NCBP1, NCOA7, NCS1, NDUFA1,
NDUFA7, NDUFAF1, NDUFAF2, NDUFB11, NECTIN1, NECTIN3, NEFH, NEGR1, NEIL2, NEIL3, NEK2, NES, NETO2, NEU1, NEUROG2, NFASC, NFATC4, NFIX, NGDN, NHLRC1, NIBAN1, NIBAN2, NICOL1, NID2, NIF3L1,
NINJ1, NINL, NIPAL1, NIT2, NKAIN4, NKX2-3, NLRX1, NME9, NMNAT2, NMU, NMUR1, NOL3, NOP16, NOP9, NOS1AP, NOVA2, NOXA1, NPAS3, NPHP1, NPPC, NPR1, NPY, NPY1R, NR4A3, NRADDP,
NRG3, NRGN, NRIP3, NSMAF, NSMCE2, NSUN7, NT5M, NTAN1, NTF3, NTHL1, NTNG1, NUDT15, NUDT16, NUDT16L1, NUDT17, NUDT8, NUF2, NUFIP1, NUMA1, NUP85, NXN, OAF, ODAD2, ODC1, OLFML2B,
OLIG1, OPLAH, OR4K15, ORC2, ORM2, OSBP2, OSBPL5, OSCP1, OTOP2, OTUB2, OVOL1, OXR1, P2RX5, P2RX5-TAX1BP3, P4HA3, PAAF1, PACSIN3, PADI2, PAFAH1B3, PAICS, PAK6-AS1, PAM, PARD3B, PARP6, PARVA,
PAXIP1, PBK, PBX1, PBXIP1, PC, PCDH17, PCDH19, PCDH8, PCDH9, PCDHAC1, PCNT, PCOLCE2, PCSK4, PCTP, PDAP1, PDCD11, PDE8B, PDLIM7, PELO, PEMT, PEPD, PERP, PEX11B, PEX39, PFKFB4,
PFKM, PGAP3, PGCKA1, PGD, PGLS, PHC1, PHETA1, PHF7, PHKG2, PI16, PIAS3, PIBF1, PICK1, PIGB, PIGS, PIGW, PIGZ, PIK3AP1, PIK3R6, PIMREG, PIP5K1B, PITPNM3, PKN3, PLA2G4C, PLAAT5,
PLAC9, PLAGL1, PLBD2, PLCB1, PLCG2, PLD1, PLD3, PLEK2, PLEKHA5, PLEKHG1, PLEKHG6, PLEKHH1, PLEKHH3, PLK1, PLPP1, PLPP5, PLPPR2, PLXNA2, PLXNA3, PNMA2, PNPLA3, PNPLA7, PODXL, POLH, POLR1A,
POLR1F, POLR1G, POLR2J4, POLR3D, POU2AF3, POU4F2, POU6F1, PPARA, PPAT, PPFIA2, PPIAL4G, PPIF, PPM1H, PPP1R13B, PPP1R13L, PPP1R1A, PPP1R36, PPP1R3G, PPP2R3A, PPP2R3B, PRAF2, PRDM16, PRDM6, PRDM8, PRDX6,
PRELID3A, PRICKLE1, PRKACB, PRKCSH, PRKDC, PRLHR, PROCR, PROK2, PRPF40B, PRR12, PRR14, PRRT1, PRRT4, PRSS12, PRSS3, PRSS33, PRSS57, PRTFDC1, PSD3, PSD4, PSMC3IP, PSRC1, PTCD2, PTCD3, PTGDR,
PTGER3, PTGER4, PTGR2, PTOV1, PTPN13, PTPN9, PTPRF, PTPRG, PTRH2, PXMP4, PYCR1, PYGL, QARS, QPCT, RAB11FIP4, RAB13, RAB20, RAB2B, RAB37, RAB39A, RAB3A, RAB3C, RACGAP1, RAD1, RAET1E,
RAET1L, RAI14, RALGPS1, RAMP1, RANBP1, RAP1GAP, RAP1GAP2, RARRES1, RASAL2, RASD1, RASGEF1A, RASL11B, RAVER2, RBFA, RBFOX2, RBM10, RBM11, RBM42, RBMS3, RBP7, RBPMS, RCBTB2, RCC1L, RDH13, RDM1,
REC8, RECQL, REEP2, REEP3, RENBP, REPIN1, RERG, RFX8, RGMA, RGS5, RGS9, RHCG, RHEBL1, RHOT2, RIBC2, RIIAD1, RIMKLA, RIMS2, RIMS3, RNF113A, RNF121, RNF138P1, RNF150, RNF152, RNF24,
RNF32, RNF32-DT, RNF43, ROMO1, ROR1, RPAP1, RPL26L1, RPS25, RPS28, RPUSD1, RRAGC, RRM1, RRM2, RRN3, RRN3P2, RRP7BP, RRP9, RSPH1, RSPH14, RSPH3, RTN4R, RUFY4, RUNDC3A, RUNDC3B, RUSC1-AS1,
RXRG, S1PR3, SACK1H, SAMD12-AS1, SAMD5, SANBR, SAP30L, SARM1, SART1, SAT2, SCAMP5, SCARB1, SCARNA1, SCD5, SCML2, SCN4B, SCN5A, SCN8A, SCNN1G, SCP2, SCPEP1, SCRIB, SDC3, SDF2L1, SDHAF4,
SDK1, SDK2, SDR42E1, SEMA4B, SEMA5B, SEMA6A, SENP1, SEPTIN3, SEPTIN9, SERF2, SERGEF, SERHL2, SERPINB1, SERPINB8, SERTAD4-AS1, SESN2, SETD3, SETD6, SF3B2, SFRP4, SFSWAP, SGSH, SH2B1, SH2D4A, SH3BGR,
SH3BGRL2, SH3RF1, SHC2, SHC3, SHCBP1, SHE, SHISA2, SHISA3, SHISA5, SHMT1, SHPK, SIT1, SKA1, SKAP2, SLAMF8, SLC10A4, SLC12A8, SLC13A5, SLC16A2, SLC17A5, SLC1A5, SLC22A20P, SLC22A4, SLC25A15, SLC25A27,
SLC25A32, SLC25A35, SLC25A39, SLC25A43, SLC25A5-AS1, SLC25A6, SLC26A11, SLC26A2, SLC26A4, SLC26A5, SLC26A6, SLC27A2, SLC27A4, SLC2A12, SLC2A4, SLC30A2, SLC33A2, SLC35B4, SLC35D3, SLC35E4, SLC35F1, SLC35G2, SLC35G6, SLC45A3, SLC47A1,
SLC49A3, SLC52A2, SLC67A2, SLC6A20, SLC75A1, SLC7A10, SLC7A4, SLC9A3-OT1, SLC9A6, SLC9D1, SLCO5A1, SLF2, SLIRP, SMC1B, SMC2, SMIM12, SMIM15, SMIM26, SMIM5, SMO, SMOX, SMUG1, SNAP25, SNORA10, SNORA17B,
SNORA28, SNORA44, SNORA50C, SNORA61, SNORA69, SNORA71C, SNORA7B, SNORA81, SNORD1C, SNORD22, SNORD31, SNORD42A, SNORD45B, SNORD46, SNORD48, SNORD4B, SNORD59A, SNORD60, SNORD68, SNORD97, SNRPD2, SNTA1, SNTG2, SNX20, SNX21,
SNX22, SNX31, SNX32, SOWAHA, SOWAHB, SOWAHC, SOWAHD, SOX30, SOX5, SP110, SP5, SP9, SPACA9, SPAG5, SPAG5-AS1, SPAG7, SPATA18, SPATA25, SPATA6L, SPATA7, SPATC1L, SPC24, SPC25, SPDYA, SPECC1,
SPHK1, SPICE1, SPIN4, SPIRE1, SPMIP4, SPRED1, SPRY4, SSH1, SSR4, ST13, ST20, ST3GAL5, ST3GAL6, ST6GALNAC2, ST7-AS1, ST7-OT4, STAU2, STIP1, STK11IP, STK32B, STK32C, STK33, STON1, STON1-GTF2A1L, STRA13,
STUM, STX1B, STYXL1, SUOX, SUSD1, SV2C, SVIP, SWAP70, SWI5, SYCE3, SYNC, SYNGR1, SYPL2, SYT7, SYTL3, SYVN1, TAC4, TAMALIN, TBC1D16, TBC1D4, TBC1D8, TBC1D9B, TBKBP1, TBX21, TBX3,
TBX4, TBXA2R, TCEANC2, TCF24, TCP1, TCP11, TCTN1, TDRD10, TDRKH, TEAD2, TEAD3, TEC, TEDC2, TEF, TEKT1, TENT5B, TERT, TESC, TESK1, TFAP2B, TFAP2C, TFPT, TGM6, THAP10, THBS2,
THOC6, TIGIT, TK1, TLCD3A, TLCD4-RWDD3, TLE1, TLL2, TLR2, TLR3, TLR5, TMEM106A, TMEM117, TMEM120B, TMEM126B, TMEM130, TMEM132A, TMEM132E, TMEM144, TMEM14C, TMEM158, TMEM160, TMEM176A, TMEM176B, TMEM18, TMEM181,
TMEM196, TMEM213, TMEM216, TMEM240, TMEM53, TMEM54, TMEM59, TMEM86A, TMEM97, TMSB15A, TMT1B, TMUB1, TNFAIP1, TNFRSF13C, TNFRSF21, TOB1, TOE1, TOM1L1, TOMM20L, TOMM22, TOMM40, TONSL, TOP6BL, TOPBP1, TOR3A,
TOX4, TP53I13, TP53INP2, TPD52L1, TPM1, TPM2, TPPP, TRAIP, TRAPPC1, TRAPPC4, TRIM17, TRIM45, TRIO, TRPC1, TRPC3, TSACC, TSC2, TSEN34, TSPAN13, TSPAN15, TSPAN9, TSPYL3, TSR1, TST, TTC23L,
TTC28, TTC29, TTC8, TTF1, TTK, TTLL13, TTLL5, TTLL7, TTLL9, TTPAL, TUBB4A, TUFM, TUFT1, TXN, TXNL4B, TXNRD1, TYRO3, TYW3, UACA, UBE2D4, UBE2QL1, UBE2T, UBFD1, UBL5, UBXN8,
UEVLD, UHRF1, ULBP1, UMODL1, UNC13B, UNC5C, UNC93B1, UPK2, UQCC3, UQCC5, UQCR10, UQCRH, UQCRQ, URGCP, UROD, USE1, USP16, USP2, USP43, USP51, UST, UTP14A, UTP15, VANGL2, VAT1L,
VMP1, VPS35L, VPS37D, VWDE, WASHC2C, WASHC5, WBP2NL, WDCP, WDFY3, WDR17, WDR19, WDR24, WDR25, WDR45, WDR81, WFS1, WHRN, WIF1, WNT3, WNT3A, WNT4, WNT6, WNT9A, WNT9B, WSCD1,
WWC1, WWTR1-AS1, XKR8, XPNPEP3, XPO5, XRCC2, YAP1, YPEL1, YRDC, YWHAH-AS1, ZBED8, ZBTB39, ZBTB8B, ZC2HC1A, ZCCHC17, ZCCHC18, ZCCHC24, ZDHHC15, ZDHHC23, ZDHHC9, ZFAND2A, ZFAS1, ZFHX4, ZFP30, ZFP82,
ZFTA, ZFYVE21, ZIC3, ZMAT5, ZNF101, ZNF135, ZNF181, ZNF219, ZNF230, ZNF234, ZNF235, ZNF236, ZNF256, ZNF274, ZNF284, ZNF324, ZNF331, ZNF333, ZNF343, ZNF346, ZNF354A, ZNF382, ZNF396, ZNF407, ZNF415,
ZNF420, ZNF428, ZNF432, ZNF433, ZNF440, ZNF442, ZNF446, ZNF461, ZNF470, ZNF473CR, ZNF486, ZNF491, ZNF497, ZNF501, ZNF503, ZNF521, ZNF527, ZNF528, ZNF529, ZNF530, ZNF544, ZNF561, ZNF578, ZNF579, ZNF580,
ZNF583, ZNF596, ZNF599, ZNF600, ZNF613, ZNF614, ZNF626, ZNF677, ZNF7, ZNF70, ZNF702P, ZNF746, ZNF763, ZNF77, ZNF778, ZNF793, ZNF816, ZNF816-ZNF321P, ZNF833P, ZNF839, ZNF846, ZNF878, ZNFX1, ZNHIT2, ZNRF3,
ZPBP, ZSCAN2, ZSCAN22, ZSCAN31, ZSWIM3, ZYX

Gene list: H3K4me1_CD4+ CD25- CD45RA+ Naive Primary Cells
